# N-acetylglucosaminyl-proteoglycan 4-beta-glucuronosyltransferase activity (GO:0050509)

Organism: Homo sapiens
Source: miEAA, GO Annotations indirect mature

microRNAs (59):
- hsa-miR-1233-5p
- hsa-miR-134-3p
- hsa-miR-15a-5p
- hsa-miR-15b-5p
- hsa-miR-16-5p
- hsa-miR-186-5p
- hsa-miR-195-5p
- hsa-miR-203a-3p
- hsa-miR-204-3p
- hsa-miR-218-5p
- hsa-miR-2278
- hsa-miR-26b-5p
- hsa-miR-3133
- hsa-miR-3153
- hsa-miR-3185
- hsa-miR-320a-3p
- hsa-miR-34a-5p
- hsa-miR-375-3p
- hsa-miR-424-5p
- hsa-miR-4436b-3p
- hsa-miR-4524a-5p
- hsa-miR-4524b-5p
- hsa-miR-4632-5p
- hsa-miR-4646-5p
- hsa-miR-4648
- hsa-miR-4654
- hsa-miR-4668-5p
- hsa-miR-4685-5p
- hsa-miR-4709-3p
- hsa-miR-4747-5p
- hsa-miR-4769-5p
- hsa-miR-497-5p
- hsa-miR-5003-5p
- hsa-miR-503-5p
- hsa-miR-510-3p
- hsa-miR-513b-5p
- hsa-miR-5196-5p
- hsa-miR-548aj-5p
- hsa-miR-548f-5p
- hsa-miR-548g-5p
- hsa-miR-548p
- hsa-miR-548x-5p
- hsa-miR-6074
- hsa-miR-6077
- hsa-miR-6124
- hsa-miR-646
- hsa-miR-654-3p
- hsa-miR-6733-5p
- hsa-miR-6735-5p
- hsa-miR-6739-5p
- hsa-miR-6753-5p
- hsa-miR-6778-5p
- hsa-miR-6837-5p
- hsa-miR-6838-5p
- hsa-miR-6846-3p
- hsa-miR-6859-3p
- hsa-miR-6879-5p
- hsa-miR-7114-5p
- hsa-miR-7843-5p
